Thymol
Homo sapiens, Harmonizome dataset CTD Gene-Chemical Interactions

A phenol that is a natural monoterpene derivative of cymene. (Chemical Entities of Biological Interest Ontology, CHEBI_27607)

Link: http://ctdbase.org/detail.go?type=chem&acc=D013943
Set type: chemical
Association: gene-chemical associations by manual literature curation
Measurement: association by literature curation

Genes (12):
AIFM1, BAX, BCL2, CASP3, CASP8, CASP9, TRPV3, UGT1A1, UGT1A10, UGT1A7, UGT1A8, UGT1A9
